# positive regulation of cardiac muscle contraction (GO:0060452)

Organism: Mus musculus
Source: miEAA, GO Annotations indirect mature

microRNAs (12):
- mmu-miR-1193-3p
- mmu-miR-199a-5p
- mmu-miR-7b-5p
- mmu-miR-214-3p
- mmu-miR-1a-3p
- mmu-miR-26a-1-3p
- mmu-miR-9-5p
- mmu-miR-122-5p
- mmu-miR-425-5p
- mmu-miR-223-3p
- mmu-miR-297a-5p
- mmu-miR-26a-5p
